Organism: Homo sapiens
Source: Enrichr library Virus-Host PPI P-HIPSTer 2020
Set type: human proteins that interact, or are predicted to interact, with a virus or viral protein
Resource: http://phipster.org/

Genes (31):
- C2 (complement C2)
- CFHR5 (complement factor H related 5)
- C4BPA (complement component 4 binding protein alpha)
- NPM1 (nucleophosmin 1)
- CSNK2A1 (casein kinase 2 alpha 1)
- CSMD3 (CUB and Sushi multiple domains 3)
- SRC (SRC proto-oncogene, non-receptor tyrosine kinase)
- CSMD1 (CUB and Sushi multiple domains 1)
- YWHAZ (tyrosine 3-monooxygenase/tryptophan 5-monooxygenase activation protein zeta)
- ATM (ATM serine/threonine kinase)
- CFHR4 (complement factor H related 4)
- SELE (selectin E)
- APP (amyloid beta precursor protein)
- FN1 (fibronectin 1)
- GRB2 (growth factor receptor bound protein 2)
- YWHAB (tyrosine 3-monooxygenase/tryptophan 5-monooxygenase activation protein beta)
- STAT1 (signal transducer and activator of transcription 1)
- STAT3 (signal transducer and activator of transcription 3)
- YWHAG (tyrosine 3-monooxygenase/tryptophan 5-monooxygenase activation protein gamma)
- BRCA1 (BRCA1 DNA repair associated)
- SEZ6L2 (seizure related 6 homolog like 2)
- CFH (complement factor H)
- CD46 (CD46 molecule)
- SVEP1 (sushi, von Willebrand factor type A, EGF and pentraxin domain containing 1)
- YWHAQ (tyrosine 3-monooxygenase/tryptophan 5-monooxygenase activation protein theta)
- YWHAE (tyrosine 3-monooxygenase/tryptophan 5-monooxygenase activation protein epsilon)
- SELP (selectin P)
- CD55 (CD55 molecule (Cromer blood group))
- CSMD2 (CUB and Sushi multiple domains 2)
- CD8A (CD8 subunit alpha)
- CFB (complement factor B)

Gene set: Human rhinovirus QCE VP2
